Organism: Mus musculus
Source: miEAA, miRPathDB GO Biological process mature

microRNAs (1):
mmu-miR-188-3p

microRNA set: cellular ketone body metabolic process
